# DG(18:0/0:0/18:3n6)

Organism: Homo sapiens
Source: Harmonizome dataset HMDB Metabolites of Enzymes
Set type: metabolite
Association: protein-metabolite associations by manual literature curation
Measurement: association by literature curation

Genes (108):
ARAF PLEKHM3 RASGRP1 PRKCB SGMS1 TRPC7 GAL3ST1 CDIPT TRPC3 PRKCE AWAT2 PRKCZ UNC13B DAGLB RAF1 AKAP13 PLCG1 PRKCQ PLCZ1 LIPF RAPGEF2 PRKD3 PNLIPRP3 PLCB2 PITPNM1
ARHGEF2 CIT PRKD2 CDC42BPB DGAT1 MOGAT3 VAV3 PLCB4 PLCB1 DGKI STAC3 LPL DGKE LIPG ARHGAP29 ARHGAP45 PRKCA MYO9B PRKCD MOGAT2 PLPP3 DGAT2 GMIP DEF8 CDS1
PLPP1 CDC42BPA PLCH1 ROCK1 LIPC PLCD4 DGKQ PRKD1 RASGRP2 PNLIPRP2 PLPP2 CDC42BPG VAV2 SGMS2 KSR2 CHPT1 PLEKHM1 DGKK DAGLA DGKA UNC13A PNPLA3 BRAF DGKH DGKG
KSR1 PLCD3 ARHGEF28 PNPLA2 PRKCG PLCD1 PLCB3 PGS1 PRKCI PNLIP PCYT1A PNLIPRP1 RASGRP4 ROCK2 TNS2 PLCE1 LIPE CEL UNC13C PLCH2 DGAT2L6 DGKD CDS2 AGK DGKB
MOGAT1 RASSF1 TRPC6 SLC27A1 PNPLA4 AWAT1 PRKCH PLCG2

Link: http://www.hmdb.ca/metabolites/HMDB56049
